Organism: Homo sapiens
Source: Rat Genome Database Pathway Ontology annotations
Evidence codes: IEA electronic annotation

Genes annotated directly: IEA from KEGG (127):
KRAS CAMK2G HRAS MAPK11 SHC4 BEX3 NTF4 CSK PIK3CG YWHAE CALML3 RPS6KA4 CAMK2A MAP2K5 CDC42 MAPK3 NTRK3 SHC2 NGFR YWHAH YWHAZ NFKB1 FOXO3 IRAK4 RPS6KA6
NTRK1 MAPKAPK2 RELA PTPN11 PLCG2 IRAK2 CALM2 BCL2 ABL1 PIK3CB SOS1 NFKBIB BAX RAP1A MAGED1 RPS6KA2 RPS6KA1 TP73 SH2B2 CALML5 IKBKB IRAK1 IRS2 PIK3CD RAP1B
KIDINS220 NTRK2 GAB1 YWHAB NFKBIE GSK3B FASLG PIK3R3 JUN PSEN2 MAPK10 CALM1 RPS6KA5 NRAS PSEN1 MAP2K7 ZNF274 CRK CALM3 SHC1 ATF4 NTF3 PLCG1 RIPK2 MAPK1
MAP2K2 ARHGDIB MAP2K1 MAPK12 FRS2 SH2B1 ARHGDIA CAMK4 MAPK7 RAF1 PIK3R1 CALML6 RPS6KA3 MAPK9 BAD BDNF MAP3K1 RHOA BRAF CAMK2D MAP3K3 IRS4 PIK3R5 RAC1 IRS1
YWHAQ MAP3K5 RAPGEF1 MAPK8 AKT1 SORT1 NFKBIA SH2B3 GRB2 SOS2 CRKL TP53 CAMK2B PRDM4 NGF PDK1 MAPK14 PRKCD IRAK3 PIK3R2 AKT2 YWHAG TRAF6 MAPK13 SHC3
AKT3 PIK3CA

Further genes annotated to more specific terms (2):
- SRC (SRC proto-oncogene, non-receptor tyrosine kinase)
- TIAM1 (TIAM Rac1 associated GEF 1)

Pathway: neurotrophic factor signaling pathway
Signaling pathways activated by members of the neurotrophic family of growth factors are involved in differentiation of progenitor cells, survival and differentiation of neural cells. They exert their effects by engaging specific tropomyosin-related kinase (Trk) receptors.
Identifier: PW:0000571
Parent terms: is a signaling pathway pertinent to the brain and nervous system; is a growth factor signaling pathway
Child terms with annotated genes: nerve growth factor signaling pathway (2); brain-derived neurotrophic factor signaling pathway (6)
